Organism: Homo sapiens
Source: Harmonizome dataset HMDB Metabolites of Enzymes
Set type: metabolite
Association: protein-metabolite associations by manual literature curation
Measurement: association by literature curation

Genes (34):
- APOA1 (apolipoprotein A1)
- APOA4 (apolipoprotein A4)
- APOA5 (apolipoprotein A5)
- APOB (apolipoprotein B)
- APOC3 (apolipoprotein C3)
- APOE (apolipoprotein E)
- CD36 (CD36 molecule (CD36 blood group))
- CEL (carboxyl ester lipase)
- CES1 (carboxylesterase 1)
- CETP (cholesteryl ester transfer protein)
- CPT1A (carnitine palmitoyltransferase 1A)
- CPT1B (carnitine palmitoyltransferase 1B)
- CPT2 (carnitine palmitoyltransferase 2)
- DGAT1 (diacylglycerol O-acyltransferase 1)
- DGAT2 (diacylglycerol O-acyltransferase 2)
- LIPA (lipase A, lysosomal acid type)
- LIPC (lipase C, hepatic type)
- LIPE (lipase E, hormone sensitive type)
- LIPF (lipase F, gastric type)
- LIPG (lipase G, endothelial type)
- LPL (lipoprotein lipase)
- MGLL (monoglyceride lipase)
- MOGAT1 (monoacylglycerol O-acyltransferase 1)
- MOGAT2 (monoacylglycerol O-acyltransferase 2)
- MOGAT3 (monoacylglycerol O-acyltransferase 3)
- MTTP (microsomal triglyceride transfer protein)
- P4HB (prolyl 4-hydroxylase subunit beta)
- PLB1 (phospholipase B1)
- PNLIP (pancreatic lipase)
- PNLIPRP1 (pancreatic lipase related protein 1)
- PNLIPRP2 (pancreatic lipase related protein 2 (gene/pseudogene))
- PNPLA3 (patatin like domain 3, 1-acylglycerol-3-phosphate O-acyltransferase)
- PNPLA4 (patatin like domain 4, phospholipase and triacylglycerol lipase)
- SLC27A1 (solute carrier family 27 member 1)

Set: TG(20:4(8Z,11Z,14Z,17Z)/15:0/22:6(4Z,7Z,10Z,13Z,16Z,19Z))
Link: http://www.hmdb.ca/metabolites/HMDB55544
